Curated Gene Ontology annotations of one organism
Evidence codes: EXP inferred from experiment; ISS sequence or structural similarity

L-lactate oxidase activity (molecular function, GO:0120572)
- lctO (L-lactate oxidase): enables, EXP PMID:10508058

superoxide dismutase activity (molecular function, GO:0004784)
- sodA (Superoxide dismutase [Mn/Fe]): enables, ISS

Organism: Streptococcus iniae
